Compound: SC 19220
Species: Homo sapiens
Database: DSigDB
Evidence: ChEMBL activity

Targets (1):
- CYP2D6 (cytochrome P450 family 2 subfamily D member 6 (gene/pseudogene)): Potency 6309.6 nM; AC50 6309.57 nM
